# GO0015297 antiporter activity

Organism: Mus musculus
Source: miEAA, miRWalk GO mature

microRNAs (19):
- mmu-miR-19b-3p
- mmu-miR-301b-3p
- mmu-miR-26a-5p
- mmu-miR-15a-5p
- mmu-miR-324-3p
- mmu-miR-181a-5p
- mmu-miR-124-3p
- mmu-miR-541-5p
- mmu-let-7b-5p
- mmu-miR-34b-5p
- mmu-miR-190a-5p
- mmu-miR-297a-5p
- mmu-miR-24-3p
- mmu-miR-425-5p
- mmu-miR-7b-5p
- mmu-miR-9-5p
- mmu-miR-758-3p
- mmu-miR-340-5p
- mmu-miR-149-5p
